GO term: optokinetic behavior
Species: Danio rerio
Database: Gene Ontology annotations
Description: The behavior of an organism pertaining to movement of the eyes and of objects in the visual field, as in nystagmus.
Identifier: GO:0007634
Synonyms: optokinetic behaviour
Parent terms: is a visual behavior
Child terms with annotated genes: optomotor response (5)
Aspect: biological process
Evidence codes: IGI genetic interaction; IMP mutant phenotype

Genes annotated directly (11):
- atp5if1a (ATP synthase inhibitory factor subunit 1a): acts upstream of or within, IMP PMID:29867190
- ipo13b (importin 13b): acts upstream of or within, IMP PMID:29700284
- vps18 (VPS18 core subunit of CORVET and HOPS complexes): acts upstream of or within, IMP PMID:16827750
- stra6l (STRA6-like): acts upstream of or within, IMP PMID:29176573
- gnb5a (G protein subunit beta 5a): acts upstream of or within, IGI with ZFIN:ZDB-GENO-161202-14 PMID:27523599
- lhx2b (LIM homeobox 2b): acts upstream of or within, IMP PMID:17005851
- atp6v0e1 (ATPase H+ transporting V0 subunit e1): acts upstream of or within, IMP PMID:29048427
- wfs1b (Wolfram syndrome 1b (wolframin)): acts upstream of or within, IMP PMID:34650143
- lamc1 (laminin subunit gamma 1): acts upstream of or within, IMP PMID:17525225
- poc1b (POC1 centriolar protein B): acts upstream of or within, IMP PMID:26188096
- dagla (diacylglycerol lipase, alpha): acts upstream of or within, IMP PMID:27623930

Further genes annotated to more specific terms (3):
cyp20a1 slc16a2 psen1
